protein transport along microtubule (GO:0098840)
Caenorhabditis elegans, WormEnrichr library GO Biological Process AutoRIF

Set type: genes linked to the term through PubMed papers that mention both

Genes (27):
- unc-101 (AP-1 complex subunit mu-1-I;MHD domain-containing protein)
- dyrb-1 (Dynein light chain roadblock)
- odr-10 (Serpentine receptor class r-10)
- xbx-1 (Cytoplasmic dynein 2 light intermediate chain 1)
- osm-1 (Intraflagellar transport protein osm-1)
- che-11 (WD_REPEATS_REGION domain-containing protein)
- unc-104 (Kinesin-like protein unc-104)
- osm-6 (Intraflagellar transport protein 52 C-terminal domain-containing protein)
- ifta-2 (Intraflagellar transport associated protein 2)
- klp-20 (Kinesin-like protein klp-20)
- che-3 (Cytoplasmic dynein 2 heavy chain 1)
- dyf-1 (Tetratricopeptide repeat protein 30 homolog)
- ifta-1 (Anaphase-promoting complex subunit 4-like WD40 domain-containing protein)
- dyn-1 (Dynamin)
- rab-7 (Ras-related protein Rab-7a)
- unc-16 (JNK-interacting protein)
- apl-1 (Amyloid-beta-like protein)
- tba-5 (Tubulin alpha chain)
- ocr-2 (Ion transport domain-containing protein)
- che-13 (Intraflagellar transport protein che-13)
- tbb-4 (Tubulin beta-4 chain)
- dyf-3 (Clusterin-associated protein 1 homolog)
- osm-9 (Ion transport domain-containing protein)
- sid-1 (Systemic RNA interference defective protein 1)
- dyf-11 (TRAF3-interacting protein 1)
- nud-1 (Nuclear migration protein nudC)
- dli-1 (Dynein light intermediate chain)
